Organism: Mus musculus
Source: Gene Ontology annotations
Aspect: cellular component
Evidence codes: IBA biological aspect of ancestor; IEA electronic annotation; ISO sequence orthology; ISS sequence or structural similarity

Genes annotated directly (3):
- Paxx (non-homologous end joining factor): colocalizes with, ISS; IEA; ISO
- Xrcc5 (X-ray repair complementing 5): part of, IEA; ISS; IBA; ISO
- Xrcc6 (X-ray repair cross complementing 6): part of, IEA; ISS; IBA; ISO

GO term: Ku70:Ku80 complex
Heterodimeric protein complex composed of a 70 kDa and a 80 kDa subunit, binds DNA through a channel formed by the heterodimer. Functions in DNA double stranded break repair, chromosome maintenance, transcription regulation, V(D)J recombination, and activation of DNA-PK.
Identifier: GO:0043564
Synonyms: Ku70:Ku80 heterodimer
Parent terms: is a nuclear protein-containing complex
